GO term: phosphatidylinositol-4-phosphate binding
Species: Xenopus tropicalis
Database: Gene Ontology annotations
Description: Binding to phosphatidylinositol-4-phosphate, a derivative of phosphatidylinositol in which the inositol ring is phosphorylated at the 4' position.
Identifier: GO:0070273
Parent terms: is a anion binding; is a phosphatidylinositol phosphate binding
Aspect: molecular function
Evidence codes: IBA biological aspect of ancestor; IEA electronic annotation; ISS sequence or structural similarity

Genes annotated directly (7):
- arfip1 (ARF interacting protein 1): enables, IEA
- arfip2 (ARF interacting protein 2): enables, IEA
- golph3l (golgi phosphoprotein 3-like): enables, IEA; ISS; IBA
- plekha5 (pleckstrin homology domain containing A5): enables, IBA
- golph3 (golgi phosphoprotein 3 (coat-protein)): enables, IEA; IBA
- sestd1 (SEC14 and spectrin domain containing 1): enables, IBA
- sap30l (SAP30-like): enables, ISS
